Relations of Homo sapiens HMGA2 in curated interaction databases, through Pathway Commons

HMGA2 interacts with APEX1 (BioGRID) [PMID 18850631]; ARHGAP21 (BioGRID) [PMID 32203420]; ARHGAP39 (BioGRID) [PMID 32203420]; ARPC1B (BioGRID) [PMID 36380368]; ASXL1 (BioGRID) [PMID 36180891]; ASXL2 (BioGRID) [PMID 36180891]; ASXL3 (BioGRID) [PMID 36180891]; ATM (IntAct) [PMID 26045162]; BRD2 (BioGRID) [PMID 36835656]; C1QBP (BioGRID) [PMID 33961781]; CBX3 (BioGRID) [PMID 36835656]; CDC37 (BioGRID) [PMID 35831314]; CDC7 (IntAct/BioGRID) [PMID 32707033]; CDCA2 (BioGRID) [PMID 36835656]; CDCA8 (BioGRID) [PMID 36835656]; CDK1 (HPRD) [PMID 10636877]; CHAMP1 (BioGRID) [PMID 36835656]; CREB1 (IntAct/BioGRID) [PMID 25609649]; CSNK2A1 (BioGRID/HPRD) [PMID 11034995, 33961781]; CSNK2A2 (BioGRID/HPRD) [PMID 11034995, 33961781]; CTNNB1 (BioGRID) [PMID 35831314]; DLST (IntAct/BioGRID) [PMID 29128334]; DNTTIP2 (BioGRID) [PMID 36835656]; DUX4 (IntAct/BioGRID) [PMID 26816005]; DUX4L9 (IntAct/BioGRID) [PMID 26816005].
HMGA2 interacts with E4F1 (BioGRID) [PMID 14645522]; EGFR (IntAct/BioGRID) [PMID 35384245]; EPHA1 (IntAct/BioGRID) [PMID 35384245]; EPHA2 (IntAct/BioGRID) [PMID 35384245]; ETF1 (BioGRID) [PMID 35831314]; EZH2 (BioGRID) [PMID 27634302]; FHIP2B (IntAct) [PMID 34882091]; GTF2I (BioGRID) [PMID 36835656]; H1-2 (BioGRID) [PMID 36835656]; H1-4 (BioGRID) [PMID 36835656]; H1-5 (IntAct/BioGRID) [PMID 30021884]; H2AC14 (BioGRID) [PMID 36835656]; H2AC20 (BioGRID) [PMID 33961781]; H2AC6 (BioGRID) [PMID 36835656]; H2AX (IntAct) [PMID 26045162]; H2BC10 (BioGRID) [PMID 34079125]; H2BC13 (BioGRID) [PMID 36835656]; H2BC4 (BioGRID) [PMID 34079125]; H2BC6 (BioGRID) [PMID 34079125]; H2BC7 (BioGRID) [PMID 34079125]; H2BC8 (BioGRID) [PMID 34079125]; H3-7 (BioGRID) [PMID 33961781]; H3C1 (IntAct/BioGRID) [PMID 25281560, 34079125]; H3C10 (IntAct/BioGRID) [PMID 25281560, 34079125]; H3C11 (IntAct/BioGRID) [PMID 25281560, 34079125].
HMGA2 interacts with H3C12 (IntAct/BioGRID) [PMID 25281560, 34079125]; H3C13 (BioGRID) [PMID 36835656]; H3C14 (BioGRID) [PMID 36835656]; H3C15 (BioGRID) [PMID 36835656]; H3C2 (IntAct/BioGRID) [PMID 25281560, 34079125]; H3C3 (IntAct/BioGRID) [PMID 25281560, 34079125]; H3C4 (IntAct/BioGRID) [PMID 25281560, 34079125]; H3C6 (IntAct/BioGRID) [PMID 25281560, 34079125]; H3C7 (IntAct/BioGRID) [PMID 25281560, 34079125]; H3C8 (IntAct/BioGRID) [PMID 25281560, 34079125]; H4C1 (BioGRID) [PMID 36835656]; H4C11 (BioGRID) [PMID 36835656]; H4C12 (BioGRID) [PMID 36835656]; H4C13 (BioGRID) [PMID 36835656]; H4C14 (BioGRID) [PMID 36835656]; H4C15 (BioGRID) [PMID 36835656]; H4C16 (BioGRID) [PMID 36835656]; H4C2 (BioGRID) [PMID 36835656]; H4C3 (BioGRID) [PMID 36835656]; H4C4 (BioGRID) [PMID 36835656]; H4C5 (BioGRID) [PMID 36835656]; H4C6 (BioGRID) [PMID 36835656]; H4C8 (BioGRID) [PMID 36835656]; H4C9 (BioGRID) [PMID 36835656]; HAT1 (BioGRID) [PMID 36835656].
HMGA2 interacts with HDGF (BioGRID) [PMID 21907836]; HMGB1 (BioGRID) [PMID 36835656]; HMGB2 (BioGRID) [PMID 36835656]; HSPA8 (BioGRID) [PMID 32687490]; IGF2BP3 (BioGRID) [PMID 35031058]; ILKAP (BioGRID) [PMID 36835656]; JUP (BioGRID) [PMID 35831314]; KAT2B (BioGRID) [PMID 32313942]; KAT6A (BioGRID) [PMID 36180891]; KPNA4 (BioGRID) [PMID 33961781]; LIG3 (BioGRID) [PMID 33961781]; LMNB1 (BioGRID) [PMID 34079125]; MACROH2A1 (BioGRID) [PMID 36835656]; MAFB (BioGRID) [PMID 31822558]; MAP2K5 (IntAct/BioGRID) [PMID 32707033]; MAPT (IntAct) [PMID 35063084]; MDC1 (BioGRID) [PMID 36835656]; MDM2 (BioGRID) [PMID 30175854]; MKI67 (BioGRID) [PMID 36835656]; MYC (BioGRID) [PMID 29467282, 35013218]; NDUFAF7 (BioGRID) [PMID 33961781]; NFATC1 (IntAct/BioGRID) [PMID 25609649]; NFKB1 (BioGRID/HPRD) [PMID 12693954]; NFYA (BioGRID) [PMID 35831314]; NFYB (BioGRID) [PMID 35831314].
HMGA2 interacts with NFYC (BioGRID) [PMID 35831314]; NPM1 (BioGRID) [PMID 16293633, 18850631, 35831314]; NUMA1 (BioGRID) [PMID 36835656]; OBSL1 (BioGRID) [PMID 24711643]; PA2G4 (BioGRID) [PMID 18850631]; PARP1 (BioGRID) [PMID 33961781, 35831314, 36835656]; PARP2 (BioGRID) [PMID 33961781]; PCBP2 (BioGRID) [PMID 18850631]; PCGF1 (BioGRID) [PMID 26687479]; PDK1 (IntAct/BioGRID) [PMID 32707033]; PIAS3 (BioGRID/HPRD) [PMID 11390395]; POGZ (BioGRID) [PMID 36835656]; POLA1 (BioGRID) [PMID 35831314]; POLR2H (BioGRID) [PMID 35831314]; POU5F1 (BioGRID) [PMID 26687479]; PRKAG2 (BioGRID) [PMID 31900314]; PRKCA (BioGRID) [PMID 10889043]; PRKDC (BioGRID) [PMID 35831314]; PRMT1 (IntAct) [PMID 16293633]; PRMT6 (IntAct/BioGRID) [PMID 16293633]; PSIP1 (BioGRID) [PMID 18850631, 36835656]; PSMC4 (BioGRID) [PMID 35831314]; PSMC5 (BioGRID) [PMID 35831314]; PTBP1 (BioGRID) [PMID 18850631]; PXN (BIND) [PMID 15163412].
HMGA2 interacts with RANBP17 (BioGRID) [PMID 33961781]; RARA (BioGRID) [PMID 16293633, 18850631, 35831314]; RB1 (BioGRID) [PMID 16766265]; RELA (BioGRID/HPRD) [PMID 12693954]; ROR2 (IntAct/BioGRID) [PMID 35384245]; RUNX1 (IntAct) [PMID 29391048]; RYK (IntAct/BioGRID) [PMID 35384245]; SMAD1 (BioGRID) [PMID 18425117]; SMAD2 (BioGRID) [PMID 35831314]; SMAD3 (BioGRID/HPRD) [PMID 18832382, 35831314]; SMAD5 (BioGRID) [PMID 18425117]; SMAD9 (BioGRID) [PMID 18425117]; SP2 (BioGRID) [PMID 33961781]; SSRP1 (BioGRID) [PMID 36835656]; SUPT16H (BioGRID) [PMID 33961781]; SUPV3L1 (BioGRID) [PMID 33961781]; SUZ12 (BioGRID) [PMID 27634302]; SYDE1 (IntAct/BioGRID) [PMID 32203420]; SYNCRIP (BioGRID) [PMID 18850631]; TAGLN (IntAct) [PMID 32774160]; TMPO (BioGRID) [PMID 36835656]; TOP1 (BioGRID) [PMID 35831314]; TOP2A (BioGRID) [PMID 36835656]; TOP3A (BioGRID) [PMID 33961781]; TP53 (BioGRID) [PMID 30175854].
HMGA2 interacts with TPX2 (BioGRID) [PMID 36835656]; TRIM67 (BioGRID) [PMID 36215168]; TRIP12 (BioGRID) [PMID 36835656]; USP7 (BioGRID) [PMID 33961781]; VRK1 (BioGRID) [PMID 28927264]; VRK3 (BioGRID) [PMID 33961781]; WIZ (BioGRID) [PMID 36835656]; XPC (BioGRID) [PMID 33961781]; XRCC5 (BioGRID) [PMID 35831314, 36835656]; XRCC6 (BioGRID) [PMID 18850631, 33961781, 35831314, 36835656]; ZNF24 (BioGRID) [PMID 36835656]; ZNF263 (BioGRID) [PMID 32051553]; ZNF512B (BioGRID) [PMID 36835656]; ZRANB1 (BioGRID) [PMID 35944360].